# PMC3218904__F2

Organism: Homo sapiens
Source: Harmonizome dataset PFOCR Pathway Figure Associations 2024
Set type: pathway
Association: protein-pathway associations extracted from figures in published literature
Measurement: association by literature curation

Network pathway analysis of down-regulated genes in the gene category mitotic cell cycle (Pathway Figure Optical Character Recognition, )

Genes (58):
- MSH2 (mutS homolog 2)
- BRCA2 (BRCA2 DNA repair associated)
- YY2 (YY2 transcription factor)
- PBK (PDZ binding kinase)
- CES2 (carboxylesterase 2)
- SLC25A19 (solute carrier family 25 member 19)
- CETN3 (centrin 3)
- SBNO2 (strawberry notch homolog 2)
- ESPL1 (extra spindle pole bodies like 1, separase)
- SH3BGRL2 (SH3 domain binding glutamate rich protein like 2)
- MSH6 (mutS homolog 6)
- FAM117A (family with sequence similarity 117 member A)
- NEK1 (NIMA related kinase 1)
- HNF4A (hepatocyte nuclear factor 4 alpha)
- ACHE (acetylcholinesterase (Yt blood group))
- TPX2 (TPX2 microtubule nucleation factor)
- MAP2K1 (mitogen-activated protein kinase kinase 1)
- GTSE1 (G2 and S-phase expressed 1)
- TTK (TTK protein kinase)
- CDC27 (cell division cycle 27)
- POLE2 (DNA polymerase epsilon 2, accessory subunit)
- RRM2 (ribonucleotide reductase regulatory subunit M2)
- SMC2 (structural maintenance of chromosomes 2)
- CENPF (centromere protein F)
- PRIM2 (DNA primase subunit 2)
- CDC25C (cell division cycle 25C)
- BUB1 (BUB1 mitotic checkpoint serine/threonine kinase)
- UBE2C (ubiquitin conjugating enzyme E2 C)
- AURKA (aurora kinase A)
- SMC1A (structural maintenance of chromosomes 1A)
- POLA1 (DNA polymerase alpha 1, catalytic subunit)
- NCAPG (non-SMC condensin I complex subunit G)
- MYC (MYC proto-oncogene, bHLH transcription factor)
- CCNF (cyclin F)
- NEK2 (NIMA related kinase 2)
- RNASE4 (ribonuclease A family member 4)
- NDC80 (NDC80 kinetochore complex component)
- INA (internexin neuronal intermediate filament protein alpha)
- CDC25B (cell division cycle 25B)
- KPNA2 (karyopherin subunit alpha 2)
- DUT (deoxyuridine triphosphatase)
- CDC7 (cell division cycle 7)
- GMNN (geminin DNA replication inhibitor)
- NCAPH (non-SMC condensin I complex subunit H)
- TP53 (tumor protein p53)
- RAN (RAN, member RAS oncogene family)
- ZNF175 (zinc finger protein 175)
- MAP2 (microtubule associated protein 2)
- CLPB (ClpB family mitochondrial disaggregase)
- TRUB2 (TruB pseudouridine synthase family member 2)
- CDC23 (cell division cycle 23)
- NEK4 (NIMA related kinase 4)
- BCAT1 (branched chain amino acid transaminase 1)
- PCNA (proliferating cell nuclear antigen)
- PPP2R1B (protein phosphatase 2 scaffold subunit Abeta)
- SMC4 (structural maintenance of chromosomes 4)
- GINS2 (GINS complex subunit 2)
- INCENP (inner centromere protein)

Study: PMC3218904
Link: https://pfocr.wikipathways.org/figures/PMC3218904__F2.html
